# Acute Interstitial Pneumonia

Organism: Homo sapiens
Source: Harmonizome dataset DisGeNET Gene-Disease Associations
Set type: disease
Association: gene-disease associations curated from genetic association studies
Measurement: genetic association by data aggregation from genome-wide association and other genetic association studies

A idiopathic interstitial pneumonia which develops suddenly and is severe. Initially, the lung shows edema, hyaline membranes, and interstitial acute inflammation. Later,it develops loose organizing fibrosis, mostly within alveolar septa and type II pneumocyte hyperplasia. Fever, cough, and difficulty breathing develop over 1 to 2 weeks, typically progressing to acute respiratory failure. (Human Disease Ontology, DOID_2800)

Genes (79):
FECH, PRSS1, CCR2, B2M, MS4A1, PPOX, IL10, LTA, MT-ATP8, APOA2, THY1, TP53, SST, ARSA, NTRK1, HMBS, PEBP1, KCNA3, DOCK3, CRP, PPBP, AMY2A, CA2, PDPN, SMUG1,
TGFB1, TGM2, CALCB, LAIR1, FOXP3, IL21, LOC102724971, SEC14L2, HLA-A, UROD, MST1, TLR4, ENO1, CXCR5, SKI, CFTR, CXCL8, MMRN1, IL13, IL33, CELA1, IFNA13, NGF, FCRL3, CD274,
TFPI2, TNF, PKD1, DEGS1, LTBR, IL22, LOC102723407, TLR2, KNTC1, SCT, PLAT, HLA-DRB1, IFNA1, ABCF1, SMAD4, EGFR, KRT20, HLA-E, KRAS, IDO1, LILRB1, SPINK1, MED1, MVD, LOC105379528,
TLR9, CTLA4, HSPE1, AIP

Link: https://www.disgenet.org/browser/0/1/0/C1279945
